Organism: Homo sapiens
Source: ChEA3 tissue library, breast
Content: genes co-expressed with the factor in samples of this tissue

Co-expressed genes (300):
ZNF383, NMNAT1, HYKK, TYW5, MTO1, ZNF850, ZNF765, XPNPEP3, ABRAXAS1, THAP6, RP11-849H4.2, ZNF891, DLEU1, ZNF283, RP11-111M22.2, ALG11, C2orf92, ABHD18, METTL2B, CA5A, ZNF726, MDS2, LINC02210, TMEM236, DDX25,
GRM7, RP11-307A17.2, INPP5B, SPATA6L, AC156455.2, CYB5R5, ZNF483, ZNF829, WDR31, DNAL1, DRAXIN, TMEM116, TCEANC2, OLA1P3, PAAF1, SCAI, PSPN, RP11-455G16.1, GALR1, SMIM31, MEIOC, PTGR2, RP11-169L17.3, ZFP14, C5AR2,
RPS6KA5, ZNF716, AP4S1, IZUMO1, ZNF714, IDO2, AC016712.1, TMEM266, AICDA, SLC35E3, MCF2L2, ASPA, ZNF396, UQCRHL, ZNF766, HINFP, ZNF674, EYS, ZNF321P, ZNF616, NPFFR1, SEC14L6, C2orf81, ACBD7, CCDC125,
ZNF566, RP11-15G8.1, SAG, RP11-44F14.1, ZNF713, PPP5D1P, TVP23C, SLC4A5, FRRS1L, ZNF200, RP11-44D5.1, MORN3, C17orf75, TCF23, ZNF793, FAM106A, BNIP3P28, ZNF347, LRRC57, ZNF440, FGF13, GEMIN6, OR7D2, EFCAB11, ZBTB25,
SLC26A8, PATE4, XKR9, CTD-2245F17.3, ATP1A4, ST18, ZNF562, TPM3P9, ABHD1, DHODH, CCL16, ZNF445, NANOG, CSPG4P12, HELB, PIGP, NME6, GADL1, KCTD19, ZNF430, NPAP1, ZNF774, CROCCP3, ZNF8, SLC36A2,
ZNF556, MAPKAPK5, ZNF506, ZNF568, MSANTD1, ZNF519, CRPPA, CFAP221, RP11-58E21.1, TOGARAM2, FAM227B, ACOT11, PKD1L2, TPTE2P2, ZNF684, GPR82, CLLU1, KSR2, RAD9B, RP1-296G17.3, RP11-252A24.2, SNX29P2, ZNF549, ZNF554, UNC80,
SPRYD4, LRRC37A9P, GVQW1, CYP20A1, ZNF665, NOS1, ATP6V0A2, ZKSCAN3, CYB5R4, RNF125, GRAMD4P3, CTB-134H23.3, RP11-10O17.1, SCN3B, GSG1, RILPL2, IRAK1BP1, PAPOLG, RP11-586D19.1, LRRC2, LRRC74B, FAAP24, CTCFL, RP11-2I17.1, KLRD1,
PACRGL, CLNK, CHST6, DCDC1, NIBAN3, RAD51D, WDR17, KATNAL2, ZNF225, LRTOMT, USP8, ZNF154, CCR4, MBD5, TMEM67, GABPB2, DDX50P1, KLHL33, ATCAY, MRLN, METTL6, MOGAT3, ARHGAP28, TRMT9B, AGBL4,
CCNB3P1, CCDC32, SSBP2, RP11-308D16.2, RP11-1016B18.1, SMIM8, CEP76, ZNF708, PUS7L, ZNF250, MED9, AP005901.1, AP006285.1, AP006285.2, PCBD2, LYRM7, PEAK1, DAPK2, TMEM192, ICE2, DPY19L2P2, CCDC62, LRRTM4, DNAJC28, TTC34,
ZNF90P3, DNAI4, CCDC158, CHST12, BCAS4, CIBAR1P2, LCA5L, UBE2Q2P2, ZNF835, SIRT5, ZNF345, RP5-1000K24.2, CCDC30, HAP1, GPALPP1, ZNF429, KIR3DX1, RP11-484L7.2, CA5B, XRCC2, PRR3, AKAP5, ZNF100, ZNF876P, LRMDA,
ADCY2, OPRD1, ZNF670-ZNF695, POLR1HASP, ZFP42, CASP16P, ANKRD44, AFG2A, OLA1P2, C4BPB, RP11-231P20.2, AGO3, GTF2IP7, HLA-L, SLC24A4, LPO, UBXN2A, CRX, RP11-9J18.1, UNC13C, ZNF493, CHRNA7, COL28A1, WDPCP, HYAL4,
CFAP92, ZBTB3, CRYBB2P1, C4orf36, SLFN12L, ZNF675, ZNF639, SLC51A, FAM153B, RP11-74M13.4, STK33, WDR93, ASZ1, CYSLTR1, FBXO48, KCTD18, DOCK8-AS1, GSTO2, DRC8, ZNF490, CYP3A5, TMC2, PLCXD1, PSMD10P2, RP11-809N15.3

Transcription factor: ZNF619 (zinc finger protein 619)
